# DOCONEXENT

Organism: Homo sapiens
Source: Harmonizome dataset DGIdb Drug Targets 2026
Set type: drug
Association: protein-drug associations by data aggregation and curation
Measurement: association by data aggregation

Genes (8):
KCNK10, FFAR1, RXRA, USP1, ALDH1A1, MAPT, VDR, EHMT2

Link: https://dgidb.org/results?searchType=drug&searchTerms=DOCONEXENT
